Relations of Homo sapiens STAG1 in MSigDB transcription factor motif sets, through Pathway Commons

STAG1 has its expression controlled by AHR; ATF2; ATF6; CDX2; CEBPA; E2F1; E2F4; E4F1; ELK1; FOXO4; HAND1; IRF1; JUN; LEF1; MAZ; NF1; NRF1; PAX4; POU2F1; POU3F1; RUNX2; SP1; SREBF1; TAL1; TCF3.
STAG1 has its expression controlled by TCF4; TFDP1; TFDP2; YY1; ZEB1.